GO term: regulation of circadian sleep/wake cycle, wakefulness
Species: Rattus norvegicus
Database: Gene Ontology annotations
Description: Any process that modulates the rate, frequency, or extent of the wakeful phase of the circadian sleep/wake cycle. The wakeful phase is the part of the circadian sleep/wake cycle where the organism is not asleep.
Identifier: GO:0010840
Parent terms: is a regulation of circadian sleep/wake cycle
Regulates: regulates circadian sleep/wake cycle, wakefulness
Child terms with annotated genes: positive regulation of circadian sleep/wake cycle, wakefulness (5); negative regulation of circadian sleep/wake cycle, wakefulness (2)
Aspect: biological process
Evidence codes: IDA direct assay; IEA electronic annotation; ISO sequence orthology; ISS sequence or structural similarity

Genes annotated directly (3):
- Cartpt (CART prepropeptide): involved in, IDA PMID:20116848
- Hcrtr2 (hypocretin receptor 2): involved in, ISS; IEA; ISO
- Ptger2 (prostaglandin E receptor 2): involved in, IDA PMID:10923657

Further genes annotated to more specific terms (7):
Nlgn1, Nps, Ptger1, Ptger3, Ptger4, Uts2, Uts2r
